Organism: Homo sapiens
Source: LncTarD

Negatively regulated targets (1):
- CAVIN2 (caveolae associated protein 2): Non-small cell lung cancer, cell proliferation(+);cell migration(+);cell invasion(+);apoptosis process(-); PMID 31352804

Regulator (lncRNA or gene): SDPR-AS
